# Decreased circulating alkaline phosphatase activity

Organism: Homo sapiens
Source: Human Phenotype Ontology gene annotations

Concentration or activity of alkaline phosphatase outside the upper or lower limtis of normal in the blood circulation.

Genes with this phenotype in their diseases (7):
- ALPL (alkaline phosphatase, biomineralization associated): adult hypophosphatasia (OMIM:146300); infantile hypophosphatasia (OMIM:241500, 1/1); childhood hypophosphatasia (OMIM:241510)
- C18orf32 (chromosome 18 open reading frame 32): glycosylphosphatidylinositol biosynthesis defect 25 (OMIM:619985, 1/1)
- LIPA (lipase A, lysosomal acid type): lysosomal acid lipase deficiency (OMIM:278000, 1/4)
- PIGK (phosphatidylinositol glycan anchor biosynthesis class K): neurodevelopmental disorder with hypotonia and cerebellar atrophy, with or without seizures (OMIM:618879, 2/10)
- PIGS (phosphatidylinositol glycan anchor biosynthesis class S): glycosylphosphatidylinositol biosynthesis defect 18 (OMIM:618143, 2/4)
- PIGT (phosphatidylinositol glycan anchor biosynthesis class T): Intellectual disability-seizures-hypophosphatasia-ophthalmic-skeletal anomalies syndrome (ORPHA:369837, frequent)
- SLC39A4 (solute carrier family 39 member 4): acrodermatitis enteropathica (OMIM:201100)

Further genes annotated to more specific terms (3):
- BCR (BCR activator of RhoGEF and GTPase)
- ABL1 (ABL proto-oncogene 1, non-receptor tyrosine kinase)
- CEBPE (CCAAT enhancer binding protein epsilon)

Identifier: HP:0003282
Synonyms: Decreased serum alkaline phosphatase; Low alkaline phosphatase; Low ALP
Parent terms: is a Abnormality of alkaline phosphatase level
Child terms with annotated genes: Reduced leukocyte alkaline phosphatase (2); Low neutrophil alkaline phosphatase (1)
